Organism: Mus musculus
Source: Gene Ontology annotations
Aspect: biological process
Evidence codes: IEA electronic annotation; IGI genetic interaction; IMP mutant phenotype; ISO sequence orthology; TAS traceable author statement

Genes annotated directly (47):
- Zfpm2 (zinc finger protein, multitype 2): involved in, IEA; ISO
- Gja5 (gap junction protein, alpha 5): acts upstream of or within, IMP PMID:10969038
- Hey1 (hairy/enhancer-of-split related with YRPW motif 1): involved in, IGI with Heyl PMID:17303760; IEA
- Tgfbr2 (transforming growth factor, beta receptor II): involved in, IMP (occurs in myocardium) PMID:17050629
- Fgfrl1 (fibroblast growth factor receptor-like 1): acts upstream of or within, IMP PMID:19383940
- Aplnr (apelin receptor): involved in, IMP PMID:23603510
- Hey2 (hairy/enhancer-of-split related with YRPW motif 2): involved in, IMP PMID:12372254; IEA
- Nos3 (nitric oxide synthase 3, endothelial cell): involved in, IGI with Notch1 PMID:27107132
- Bmpr2 (bone morphogenetic protein receptor type 2): involved in, IMP PMID:12441304; IMP PMID:19409885
- Tbx3 (T-box 3): acts upstream of or within, IMP PMID:18467625
- Robo1 (roundabout guidance receptor 1): involved in, IGI with Robo2 PMID:25691540
- Robo2 (roundabout guidance receptor 2): involved in, IGI with Robo1 PMID:25691540
- Slit2 (slit guidance ligand 2): involved in, IMP PMID:25691540; IEA
- Mir19a (microRNA 19a): acts upstream of or within, IGI with Mir18 PMID:18329372; IGI with Mir20a PMID:18329372; IGI with Mir17 PMID:18329372; IGI with Mir19b-1 PMID:18329372; 1 more
- Notch1 (notch 1): involved in, IMP PMID:26491108; IGI with Nos3 PMID:27107132; IEA; ISO
- Tgfbr3 (transforming growth factor, beta receptor III): involved in, IMP PMID:17704211
- Mir17 (microRNA 17): acts upstream of or within, IGI with Mir18 PMID:18329372; IGI with Mir20a PMID:18329372; IGI with Mir19a PMID:18329372; IGI with Mir19b-1 PMID:18329372; 1 more
- Fzd1 (frizzled class receptor 1): acts upstream of or within, IGI with Fzd2 PMID:20940229
- Rbpj (recombination signal binding protein for immunoglobulin kappa J region): involved in, IMP PMID:26491108
- Fzd2 (frizzled class receptor 2): acts upstream of or within, IGI with Fzd1 PMID:20940229
- Sav1 (salvador family WW domain containing 1): acts upstream of or within, IMP PMID:21512031
- Tgfbr1 (transforming growth factor, beta receptor I): involved in, IMP PMID:18718461
- Adamts19 (ADAM metallopeptidase with thrombospondin type 1 motif 19): involved in, IEA; ISO
- Smad7 (SMAD family member 7): involved in, IMP PMID:18952608
- Nfatc1 (nuclear factor of activated T cells, cytoplasmic, calcineurin dependent 1): acts upstream of or within, IMP PMID:9515964
- Nog (noggin): involved in, IMP PMID:17218603
- Sox4 (SRY (sex determining region Y)-box 4): involved in, IMP PMID:16109771
- Hes1 (hes family bHLH transcription factor 1): involved in, IMP PMID:19609448
- Bmpr1a (bone morphogenetic protein receptor, type 1A): involved in, IMP PMID:11854453
- Smad4 (SMAD family member 4): involved in, IMP PMID:16151019
- Acvr1 (activin A receptor, type 1): involved in, IMP PMID:16140292
- Nkx2-5 (NK2 homeobox 5): involved in, IEA; ISO
- Heyl (hairy/enhancer-of-split related with YRPW motif-like): involved in, IGI with UniProtKB:Q9WV93 PMID:17303760; IEA
- Slit3 (slit guidance ligand 3): involved in, IMP PMID:25691540; IEA
- Mir19b-1 (microRNA 19b-1): acts upstream of or within, IGI with Mir18 PMID:18329372; IGI with Mir20a PMID:18329372; IGI with Mir19a PMID:18329372; IGI with Mir17 PMID:18329372; 1 more
- Cited2 (Cbp/p300-interacting transactivator, with Glu/Asp-rich carboxy-terminal domain, 2): involved in, IMP PMID:15475956
- Pitx2 (paired-like homeodomain transcription factor 2): acts upstream of or within, IMP PMID:18292603
- Mir92-1 (microRNA 92-1): acts upstream of or within, IGI with Mir18 PMID:18329372; IGI with Mir20a PMID:18329372; IGI with Mir19a PMID:18329372; IGI with Mir17 PMID:18329372; 1 more
- Prox1 (prospero homeobox 1): involved in, IMP PMID:19091769
- Wnt11 (WNT family member 11): acts upstream of or within, IMP PMID:17767158
- Mir20a (microRNA 20a): acts upstream of or within, IGI with Mir18 PMID:18329372; IGI with Mir19a PMID:18329372; IGI with Mir17 PMID:18329372; IGI with Mir19b-1 PMID:18329372; 1 more
- Egln1 (egl-9 family hypoxia-inducible factor 1): acts upstream of or within, IMP PMID:16966370
- Zfpm1 (zinc finger protein, multitype 1): involved in, IMP PMID:14614148
- Sox11 (SRY (sex determining region Y)-box 11): involved in, IMP PMID:15254231
- Rbm15 (RNA binding motif protein 15): acts upstream of or within, IMP PMID:18981216
- Mir18 (microRNA 18): acts upstream of or within, IGI with Mir20a PMID:18329372; IGI with Mir19a PMID:18329372; IGI with Mir17 PMID:18329372; IGI with Mir19b-1 PMID:18329372; 1 more
- Tgfb2 (transforming growth factor, beta 2): involved in, TAS PMID:20299672; IMP PMID:9217007

Further genes annotated to more specific terms (5):
- Bmp4 (bone morphogenetic protein 4)
- Fgfr2 (fibroblast growth factor receptor 2)
- Id2 (inhibitor of DNA binding 2)
- Nsd2 (nuclear receptor binding SET domain protein 2)
- Vangl2 (VANGL planar cell polarity 2)

GO term: ventricular septum morphogenesis
The developmental process in which a ventricular septum is generated and organized. A ventricular septum is an anatomical structure that separates the lower chambers (ventricles) of the heart from one another.
Identifier: GO:0060412
Synonyms: interventricular septum morphogenesis
Parent terms: is a cardiac septum morphogenesis; part of ventricular septum development
Child terms with annotated genes: membranous septum morphogenesis (10); muscular septum morphogenesis (5)
